# muscle cell of abdominal 7 dorsal oblique muscle 2

Organism: Drosophila melanogaster
Source: Alliance of Genome Resources curated wild-type expression

Any muscle cell (FBbt:00005074) that is part of some abdominal 7 dorsal oblique muscle 2 (FBbt:00058724).

Genes expressed here (1):
- mtSSB (mitochondrial single stranded DNA-binding protein): (larval stage, immunohistochemistry) PMID:1460464

Identifier: FBbt:00000920
Synonyms: A7 DO2 cell
Parent terms: is a muscle cell of A1-7 dorsal oblique muscle 2; is a abdominal 7 dorsal oblique muscle cell; part of abdominal 7 dorsal oblique muscle 2
